GOCC_CUL4B_RING_E3_UBIQUITIN_LIGASE_COMPLEX
Mus musculus, MSigDB 2026.2.Mm, GO cellular component

Cul4B-RING E3 ubiquitin ligase complex

Exact source: GO:0031465

Members (7):
Ddb2 Ddb1 Rbx1 Wdtc1 Cul4b Dtl Wdr77
